Organism: Macaca mulatta
Source: Gene Ontology annotations
Aspect: biological process
Evidence codes: IEA electronic annotation

Genes annotated directly (1):
- PLEK2 (pleckstrin 2): involved in, IEA

Further genes annotated to more specific terms (82):
- A0A5F8AKZ2
- ACTR2 (actin related protein 2)
- ACTR3 (actin related protein 3)
- AKIRIN1 (akirin 1)
- ANLN (anillin, actin binding protein)
- ARAP1 (ArfGAP with RhoGAP domain, ankyrin repeat and PH domain 1)
- ARHGAP35 (Rho GTPase activating protein 35)
- AVIL (advillin)
- BRK1 (BRICK1 subunit of SCAR/WAVE actin nucleating complex)
- C7H15orf62 (chromosome 7 C15orf62 homolog)
- CARMIL2 (capping protein regulator and myosin 1 linker 2)
- CCDC88A (coiled-coil domain containing 88A)
- CCL21 (C-C motif chemokine ligand 21)
- CCP110 (centriolar coiled-coil protein 110)
- CDC42 (cell division cycle 42)
- CDC42EP1 (CDC42 effector protein 1)
- CDC42EP3 (CDC42 effector protein 3)
- CDC42EP4 (CDC42 effector protein 4)
- CEP120 (centrosomal protein 120)
- CEP135 (centrosomal protein 135)
- COBL (cordon-bleu WH2 repeat protein)
- CROCC (ciliary rootlet coiled-coil, rootletin)
- CSF2 (colony stimulating factor 2)
- CUL3 (cullin 3)
- CYFIP1 (cytoplasmic FMR1 interacting protein 1)
- DEF8 (differentially expressed in FDCP 8 homolog)
- DOCK11 (dedicator of cytokinesis 11)
- DPYSL3 (dihydropyrimidinase like 3)
- ENTR1 (endosome associated trafficking regulator 1)
- EPS8 (EGFR pathway substrate 8, signaling adaptor)
- EPS8L1 (EPS8 signaling adaptor L1)
- EPS8L2 (EPS8 signaling adaptor L2)
- EPS8L3 (EPS8 signaling adaptor L3)
- F2RL1 (F2R like trypsin receptor 1)
- FNBP1L (formin binding protein 1 like)
- FSCN1 (fascin actin-bundling protein 1)
- FUZ (fuzzy planar cell polarity protein)
- GSK3B (glycogen synthase kinase 3 beta)
- HRAS (HRas proto-oncogene, GTPase)
- IFT20 (intraflagellar transport 20)
- IFT88 (intraflagellar transport 88)
- IL5 (interleukin 5)
- KCTD10 (potassium channel tetramerization domain containing 10)
- KCTD17 (potassium channel tetramerization domain containing 17)
- MARK4 (microtubule affinity regulating kinase 4)
- MIEN1 (migration and invasion enhancer 1)
- MNS1 (meiosis specific nuclear structural 1)
- MSTN (myostatin)
- MYO3A (myosin IIIA)
- MYO3B (myosin IIIB)
- NCKAP1 (NCK associated protein 1)
- NDEL1 (nudE neurodevelopment protein 1 like 1)
- NEURL1 (neuralized E3 ubiquitin protein ligase 1)
- NRP1 (neuropilin 1)
- P2RX7 (purinergic receptor P2X 7)
- PALM (paralemmin)
- PFN1 (profilin 1)
- PIK3R1 (phosphoinositide-3-kinase regulatory subunit 1)
- PLCE1 (phospholipase C epsilon 1)
- PLEKHM1 (pleckstrin homology and RUN domain containing M1)
- PLPPR5 (phospholipid phosphatase related 5)
- PPP1R35 (protein phosphatase 1 regulatory subunit 35)
- RAB11FIP3 (RAB11 family interacting protein 3)
- RABL3 (RAB, member of RAS oncogene family like 3)
- RAC2 (Rac family small GTPase 2)
- RALA (RAS like proto-oncogene A)
- RAP2A (RAP2A, member of RAS oncogene family)
- RAPGEF2 (Rap guanine nucleotide exchange factor 2)
- RAPGEF6 (Rap guanine nucleotide exchange factor 6)
- RBX1 (ring-box 1)
- RHOQ (ras homolog family member Q)
- SAXO1 (stabilizer of axonemal microtubules 1)
- SEPTIN7 (septin 7)
- SEPTIN9 (septin 9)
- TAPT1 (transmembrane anterior posterior transformation 1)
- TLR9 (toll like receptor 9)
- TMEM216 (transmembrane protein 216)
- TNF (tumor necrosis factor)
- TNIK (TRAF2 and NCK interacting kinase)
- WASF2 (WASP family member 2)
- WNT1 (Wnt family member 1)
- ZMYND10 (zinc finger MYND-type containing 10)

GO term: positive regulation of plasma membrane bounded cell projection assembly
Any process that activates or increases the frequency, rate or extent of plasma membrane bounded cell projection assembly.
Identifier: GO:0120034
Parent terms: is a positive regulation of cell projection organization; is a positive regulation of cellular component biogenesis; is a regulation of plasma membrane bounded cell projection assembly
Regulates: positively regulates plasma membrane bounded cell projection assembly
Child terms with annotated genes: positive regulation of lamellipodium assembly (17); positive regulation of pseudopodium assembly (7); positive regulation of cilium assembly (26); positive regulation of filopodium assembly (17); positive regulation of podosome assembly (4); positive regulation of ruffle assembly (12); positive regulation of microvillus assembly (4); positive regulation of bleb assembly (2)
